Organism: Homo sapiens
Source: Probes & Drugs

Targets (4):
- SCN10A (sodium voltage-gated channel alpha subunit 10): biochemical pActivity 8.52
- KCNH2 (potassium voltage-gated channel subfamily H member 2): biochemical pActivity 4.72
- SCN2A (sodium voltage-gated channel alpha subunit 2): biochemical pActivity 5.55
- SCN5A (sodium voltage-gated channel alpha subunit 5): biochemical pActivity 5.33

Compound: Nav1.8-IN-1
